# OTX1 human tf ARCHS4 coexpression

Organism: Homo sapiens
Source: Enrichr library ARCHS4 TFs Coexp
Set type: genes whose expression correlates most with the named gene across public RNA-seq samples
Resource: http://amp.pharm.mssm.edu/archs4

Genes (299):
UQCC6, RPL35A, B3GALT6, OPRPN, AC007279.2, TSPAN6, SCUBE1, COXFA4, EFNB1, ATP5MC2, PPDPF, COL26A1, TBCA, GLI3, MDK, SLC51A, RPS20P24, DTX4, SLC16A2, RPL21, SALL3, CNPY1, TLK2P1, RP11-503N18.5, STMN1,
CCDC74A, RPL34, NAV1, RP11-39H3.1, NIPSNAP1, TTC16, ZNF503, RPS10, WDR54, STOX1, KLF2P2, MICOS10P2, TAOK3, RPL31, RP11-296O14.1, SMCO2, MARCKSL1, ZNF738, SALL2, RPL26, IL17RD, CDH2, FAM229B, PHLPP2, EPHB2,
NBEAL1, C6orf118, PAK4, NDUFA2, COMMD6, RP11-306I1.1, RPS19, PHIP, GLI2, FBXO16, PCLAF, RSPO1, RP11-371E8.4, ACTG1P22, CHST6, SPIRE2, ARL6IP1P3, PAX6, COL4A5, TCTN1, GAREM2, RP11-1012A1.4, ATP5MJ, SOX2, FZD3,
IMMP1L, SLC25A33, EPHA4, RPL37, SRGAP3, LMX1A, BMP8B, APCDD1, CDON, TMSB4XP4, HMGN1P18, UBL5, RBM4B, VANGL2, TRIM24, JAM2, BARX1, LINGO1, RPL18, TMSB15A, RP4-635A23.4, RPL9, RPL6P2, RPL13A, ARK2C,
RPS6P21, NEDD8, GALNT16, RP11-44M6.3, RPL6, NDST4, RPL13, RPL36A, RPL17P25, CCDC177, MFAP2, RP11-402L1.12, PRDM16, CENPV, ZIC1, CTD-2587H24.1, MYL6B, SMO, DACH1, SKIDA1, HMGN2P4, CHCHD3, OTX2, DPYSL4, PRDX2,
COL4A6, ZNF521, SLC2A1, KLHDC8A, FAM216A, EPHA7, RPL37A, HES5, TMEM256, NELL2, RPL41, THAP12P1, PITHD1, AC013267.1, ENPP7P7, RPL11, SOX11, SKA2, PRTG, RAB6D, ZIC4, PRPF38AP2, PHF14, SOX1, CSRP2,
AOC4P, CACHD1, MAPK15, AC067945.3, RPLP2, H3-3A, LAMTOR3, CWC15, KLHDC8B, SRSF12, EN2, NAT16, MTND4P6, MAPK6P3, LENG9, RPS7P3, DLK1, TOX3, RP4-604A21.1, AC009413.2, EFS, H4C3, RCOR2, TPRKB, TIMM8B,
RP11-550I24.3, MTCO3P12, WLS, CITED4, PRR13P2, GDF11, RP4-613B23.5, IGDCC3, RPS11, RPS7, RPS23P5, MARCKS, PET100, FAM161A, JTBP1, SSBP3, ONECUT1, SORCS2, POLR2F, UQCRH, RP11-175E9.2, EME1, DMRTA2, DNALI1, KHDRBS1,
AC240274.1, TMEM98, ILDR2, DMRTA1, SEM1, FDX1P1, RFX3, CCDC24, BARHL1, EIF5AP2, HUNK, CRB2, HMGN1P35, NCKAP5, TENM4, POU3F2, TCEAL7, ARMC10, MAP6, ATP5MF-PTCD1, SDK2, ROMO1, CTC-479C5.11, ZNRF3, MN1,
LHX2, RPL30, POU3F3, ABCD4, SRP14, WNT2B, ZFHX4, RPL36, MIR1915HG, CTC-507E2.2, CEP290, RPL17, RPS7P6, ARL3, ZNF462, BGLAP, ZEB1, SP8, SPINK9, DPCD, IFT22, IGF2BP2, COX7BP2, SPSB4, NXN,
RP11-574K11.27, CTB-47B11.1, SLC9A7P1, GUCY2F, PPP1R2B, BEX3, HNRNPA3P4, TENM3, PKMP4, SPA17, SOX21, YBX1P6, AUTS2, TMSB15B, SIX3, NFIA, TSPAN18, AC007365.4, PIERCE1, SHROOM3, RP11-176H8.1, DYNLT2B, RPLP1, SNRPEP3, HMGN1P38,
TENM2, LIX1, RP1-52D1.1, ARHGAP39, DMRT3, MIDN, TMEM132C, PLPPR3, TOMM6, AQP6, NR2F1, CTB-2L9.1, RP11-49C9.2, AC011753.6, SOX12, COX7C, CC2D2A, RP11-177C12.1, CCDC34, TMEM231, STOX2, RP11-573M3.3, RPS20, FOXG1
